Chondroblastoma
Homo sapiens, Harmonizome dataset DisGeNET Gene-Disease Associations

A usually benign tumor composed of cells which arise from chondroblasts or their precursors and which tend to differentiate into cartilage cells. It occurs primarily in the epiphyses of adolescents. It is relatively rare and represents less than 2% of all primary bone tumors. The peak incidence is in the second decade of life; it is about twice as common in males as in females. (From Dorland, 27th ed; Holland et al., Cancer Medicine, 3d ed, p1846). A benign, lytic neoplasm usually arising from the cartilage in epiphysis and metaphysis of bone. It is a well circumscribed tumor characterized by the presence of chondroblasts, osteoclast-like giant cells, myxoid stroma formation, calcification, and mitotic activity. In aggressive cases, there is rearrangement of the 8q21 chromosome band. The tumor occurs most frequently in children and young adults. (Experimental Factor Ontology, EFO_0000331)

Link: https://www.disgenet.org/browser/0/1/0/C0008441
Set type: disease
Association: gene-disease associations curated from genetic association studies
Measurement: genetic association by data aggregation from genome-wide association and other genetic association studies

Genes (22):
ACAN, BCOR, BMP2, CKAP4, EXT1, FGFR1, H3-3A, H3-3B, IDH2, NSD2, PDPN, PTGS2, RPE65, S100A1, S100B, SATB2, SETD2, SMARCB1, SOX9, TP53, TP63, UVRAG
